pemphigus vulgaris
Homo sapiens, Rat Genome Database disease ontology annotations

A pemphigus characterized by autosomal dominant blisters and erosions on the skin and mucous membranes erosions cause by autoantibodies to intercellular cement substance.

Identifier: DOID:0060851
Synonyms: familial pemphigus vulgaris
Parent terms: is a pemphigus
Evidence codes: IAGP association of genotype and phenotype; ISS sequence or structural similarity

Genes annotated directly (2):
- DSG3 (desmoglein 3): ISS from MouseDO
- HLA-DQB1 (major histocompatibility complex, class II, DQ beta 1): IAGP PMID:28197992
